Disease: hypertrophic cardiomyopathy 29 with polyglucosan bodies
Species: Homo sapiens
Database: Rat Genome Database disease ontology annotations
Description: A familial hypertrophic cardiomyopathy characterized by recurrent syncope, dyspnea on exertion, and palpitationsthat has material basis in homozygous mutation in the KLHL24 gene on chromosome 3q27.1.
Identifier: DOID:0061402
Synonyms: CMH29; familial hypertrophic cardiomyopathy 29, with polyglucosan bodies; Hypertrophic Cardiomyopathy 29
Parent terms: is a autosomal recessive disease; is a familial hypertrophic cardiomyopathy
Evidence codes: IAGP association of genotype and phenotype

Genes annotated directly (1):
- KLHL24 (kelch like family member 24): IAGP from ClinVar; IAGP from OMIM; IAGP from ClinVar PMID:25741868; 1 more
